Organism: Homo sapiens
Source: Enrichr library lncHUB lncRNA Co-Expression
Set type: genes whose expression correlates most with the named gene across public RNA-seq samples
Resource: https://amp.pharm.mssm.edu/lnchub/

Genes (100):
MPPED2, SIMC1, SPEG, ZNF414, RNF150, DYRK1B, PIERCE1, BBLN, LIMS3, HOXD4, GPR39, TSPAN2, STX18, ARMC3, ATAD3C, RBP1, FOXJ1, ADRA2C, RSPO3, MAPK15, SOX12, PDLIM7, FBXL22, CHRDL2, LIMS4,
RPS10, ISYNA1, FILIP1, ZNF467, WT1, VWA1, RBM38, IRF2BPL, C21orf58, FAM171A2, RPS27A, RPS7, DOK7, PPP1R12B, WFDC2, MDK, OTUB1, HOXB5, EYA2, GJD3, SPRY3, MYOCD, SERTM2, SSBP3, REC8,
MED25, TCF23, FUZ, LMOD1, CHRM2, MYL6B, RPL6, MEIS1, ZNF579, RHEX, EMX2, MAMSTR, AGBL5, FBXO21, PDZRN3, PTOV1, KLHL14, C20orf96, RFX1, TRIR, TEKT2, RNF183, MORN5, NXNL2, SSBP4,
AKAP19, CCDC33, DNAJB13, HSPB6, PLN, HOXB3, RPL29, SOX17, POLR2I, LYPD1, ASRGL1, PRR7, ADAMTS19, HIGD2A, PGM5, METTL24, CTXN1, RPL18A, RPS10-NUDT3, SIX5, ZNF503, MRGPRF, RAI2, ATP2B4, HOXB4

Gene list: LINC01798
